Set: CGP74514A
Species: Homo sapiens
Database: KEA3, KinomeScan library
Content: kinases bound by a drug in KINOMEscan assays

Kinases bound (233):
CDK7, MAP3K1, DAPK1, CHEK1, ROS1, SBK3, DCLK3, PIM2, MP2K2, ULK2, RPS6KA3, MYLK, INSR, NTRK3, RPS6KA6, PKN2, MAST1, NIM1K, ERK3, DDR2, DAPK2, HIPK1, MKNK2, SIK2, RPS6KA1,
CDK9, OSR1, KPCD1, PAK2, EPHA3, WNK3, KC1G2, PAK4, MAP4K2, CDK14, STK17A, SGK1, SGK3, VRK2, PHKG2, CDK16, MST1, PIM1, BMPR2, EIF2AK2, CSNK1G3, FLT3, STK24, MARK1, NLK,
KC1G1, CSNK1D, CDK17, EGFR, MAP3K9, CLK2, MET, PLK1, ULK3, STK32B, CAMK1D, EPHB2, TXK, KPCT, CLK3, LYN, CLK1, JAK3, PLK4, NDR1, TSSK1B, PGFRA, FGR, MK01, PAK3,
RET, EPHA4, HASP, MAPK15, STK38L, DYRK2, EIF2AK1, PKN1, MINK1, SBK1, HIPK4, JAK1, YES1, DDR1, SIK1, EPHB6, FGFR1, PAK6, RPS6KA2, CHEK2, SYK, PFCDPK1, FLT4, SLK, IRAK4,
KPCI, MAPK7, CSNK2A2, MP2K5, CSNK1A1L, STK33, DCLK1, STK3, CDK4, MAP3K3, ERBB3, GRK7, NTRK1, MAPK4, TAOK2, IRAK3, ULK1, CLK4, ABL1, TLK1, DMPK, MK03, CAMK1, CSF1R, CDK5,
LRRK2, ALK, GRK1, CAMKK2, FER, MARK2, FYN, DYRK1B, STK16, KPCE, TYK2, TAOK3, GAK, CDK13, EIF2AK4, CDK15, TNIK, AMPK, AXL, IRAK1, MAP3K19, NUAK2, NTRK2, CDKL1, ERN1,
PAK1, CSNK2A1, PGFRB, LATS1, KKCC1, PKAC, MAP3K7, MATK, SIK3, PAK5, NUAK1, TTK, SNRK, STK32C, BUB1, EPHB1, CSNK1E, KPCL, PTK2B, CDK3, NEK5, STK36, SGK2, MERTK, SRC,
CILK1, CDK2, MAP3K11, LATS2, RPS6KB1, NEK4, MUSK, JAK2, KPCD, PTK2, BLK, KGP2, TYRO3, SLC12A7, PIP5K1C, CDK18, TIE1, SRPK1, EPHB4, RPS6KA4, PI4KB, PIM3, AURKA, PKNB, STK32A,
ROCK1, PHKG1, LCK, MELK, EPHA1, MARK4, TAOK1, FRK, DAPK3, DSTYK, MP2K1, ABL2, DYRK1A, HIPK3, ROCK2, TLK2, HIPK2, AURKC, CDKL2, MARK3, HCK, KIT, M4K1, CSNK1A1, PFPK5,
STK10, STK17B, M3K2, MP2K3, STK26, STK25, EPHA5, BTK
